# protein sumoylation

Organism: Gallus gallus
Source: Gene Ontology annotations
Aspect: biological process
Evidence codes: IBA biological aspect of ancestor; IEA electronic annotation; ISS sequence or structural similarity

The process in which a SUMO protein (small ubiquitin-related modifier) is conjugated to a target protein via an isopeptide bond between the carboxy-terminus of SUMO with an epsilon-amino group of a lysine residue of the target protein.

Genes annotated directly (8):
- UBA2 (ubiquitin like modifier activating enzyme 2): involved in, IEA; IBA
- SUMO3 (small ubiquitin-like modifier 3): involved in, ISS; IBA
- SUMO2 (small ubiquitin-like modifier 2): involved in, IBA; ISS
- UBE2I (ubiquitin conjugating enzyme E2 I): involved in, IBA; IEA
- PIAS4 (protein inhibitor of activated STAT 4): involved in, IBA; IEA
- EYA1 (EYA transcriptional coactivator and phosphatase 1): involved in, ISS
- SUMO1 (small ubiquitin-like modifier 1): involved in, ISS; IBA
- TRIM28 (tripartite motif containing 28): involved in, IBA; IEA

Genes annotated directly: involved in, IEA (8):
RANGAP1 LOC101748577 IFIH1 SENP1 STX1A CCDC9 ZNF451 TOPORS

Genes annotated directly: involved in, IBA (4):
PIAS3, NSMCE2, ZMIZ1, LOC107054982

Identifier: GO:0016925
Synonyms: protein sumolation; small ubiquitin-related protein 1 conjugation; SUMO-protein conjugation; sumoylation
Parent terms: is a peptidyl-lysine modification; is a protein modification by small protein conjugation
